# ZSCAN12 (zinc finger and SCAN domain containing 12)

Organism: Homo sapiens
Source: ChEA3 tissue library, cervix
Content: genes co-expressed with the factor in samples of this tissue

Co-expressed genes (300):
ANGEL2, PTCD2, ZFP62, S100PBP, RBM12B, TYW5, RP11-210N13.1, ZNF252P, ZBED5, CEP295, ZBED8, CCT6A3P, ZNF791, METTL3, ZNF181, ALG10B, ZNF398, SCO1, PTCD3, RIC8B, ZNF300, DCAF16, ZNF451, MKRN2OS, RP11-278C7.2,
CHML, PANK3, NEK4, PUS7L, ZBED6, ZNF714, SLC10A5, MLH3, NUDT13, ZNF507, PANK1, ZC3H14, ZNF678, ZKSCAN8, SMIM18, NEU3, RGPD8, RP5-1065J22.4, ETAA1, NUP42, TAF1D, ZNF17, SUDS3, POFUT3, RBMX,
KIAA0753, POLG2, DFFA, ATAD5, SMUG1, ZNF621, ZNF639, SENP6, MPHOSPH9, APOBEC2, TEX2, UGGT2, PDE4D, FZD4, ZNF623, RABGGTB, ZNF543, POGK, MCM8, SCAI, RLIM, ZSCAN9, RANBP6, RGPD6, CEP120,
MCM9, TRNT1, SMYD4, EPM2AIP1, RPL7P17, CLN5, CEP57L1, INTS2, PTPN4, TCTN1, SLC60A2, ZBTB37, GCFC2, CTC-412M14.5, RNF169, CEP95, CTPS2, MRE11, SP7, RBM15, MTX3, RP11-1070B7.3, LETMD1, DMTF1, KNTC1,
TTC14, GK5, ACSBG2, CREBZF, CTC-422A18.2, RAG2, AC013267.1, RPAIN, FAM76B, TOR1AIP2, AHSA2P, COG8, NHLRC2, ZNF655, LRP6, ZNF248, TRIM52, ZGRF1, ENTPD5, SLC25A36, ZNF3, ODF2L, PHIP, ZNF587, DNM1L,
ZC3H11A, RP11-578F21.1, KCNAB1, DCUN1D4, ZYG11A, ZNF638, LOXL3, PDE10A, RAD51D, S100G, ANAPC5, ZSCAN30, SHPRH, NSMCE4A, SLC35F5, TRAPPC2, FBXL4, ZBTB26, INVS, XRCC2, RP11-477E3.2, RP11-192M23.1, SRSF10, RP11-557J10.3, TRMT10B,
IQCB1, CEP57, REV3L, RP11-823P9.3, FBXO9, EIF3FP1, ACADSB, HSPA8P19, NTPCR, HSPA8P3, RPEP4, SLF1, RMP64, SETD6, PPP4R3B, ZNF326, AC008072.1, DIS3, TAS2R3, FAM149B1, ZNF207, SORBS2, CDYL2, RBSN, FBXO22,
AC064850.4, GEN1, ZNF460, ZNF431, ZNF510, BRWD1, FAM227A, CRYZP1, TCERG1, NUFIP2, LBHD1, AC024560.3, RPS26P52, COQ6, EIF4A2, GDAP2, GUF1, ZNF37A, ZNF445, RPL7L1P3, RP11-203I2.2, ASB3, ZNF749, ASB14, ZNF572,
ZBTB35, EFHC1, CLHC1, PRPF39, UBE2FP3, MRPS30, DMXL1, VWDE, AMT, RBAK, RP11-62C3.8, PDCD2, RPEP3, FNBP4, NTAN1P2, ZNF8, GDPD1, PURB, PTAR1, BTAF1, NAA25, PARP6, ICE2, TLL1, PCF11,
HEMK1, UBE2G2, TRAF5, ZKSCAN1, TUBG1P, DNAJB7, ATR, USP34, ZXDA, MAT2A, SCAF11, ATM, MSH6, RP11-278C7.1, THOC1, GNL3, PPARGC1B, EXOSC2, ZNF189, RNPC3, WDR11, AC000081.2, NR2C1, NFX1, DCAF13P3,
PDSS1P2, RP11-619A10.1, KLHL11, RTL10, ASCC1, PMS2CL, ANKRD29, CEP152, FBXO43, ANKRD10, ZNF852, UBN2, TEX56P, RP3-415N12.1, EPB41L4A, METTL8, REV1, YAF2, CEPT1, PMS2P3, ZNF594, SMCHD1, NR2C2, BLTP3A, LARS1,
ZBTB11, CCT6A2P, LUC7L, MON2, PPP1R15B, PAXBP1, PEX1, DPY19L3, C1GALT1P1, MDM4, PSMG4, DRC2, ARGFXP2, ACSM2B, ZNF780A, RPL7P46, RP11-114F3.5, ZNF84, ZNF789, MED17, GATAD1, SPATA31H1, AKAP5, WASH5P, CLCC1
